Organism: Homo sapiens
Source: Harmonizome dataset GO Biological Process Annotations 2023
Set type: biological process
Association: gene-biological process associations from curated gene annotations
Measurement: association by literature curation

Genes (25):
- AHSG (alpha 2-HS glycoprotein)
- BCOR (BCL6 corepressor)
- CCL3 (C-C motif chemokine ligand 3)
- CCR1 (C-C motif chemokine receptor 1)
- CHSY1 (chondroitin sulfate synthase 1)
- DKK1 (dickkopf Wnt signaling pathway inhibitor 1)
- ECM1 (extracellular matrix protein 1)
- ENPP1 (ectonucleotide pyrophosphatase/phosphodiesterase 1)
- FGF23 (fibroblast growth factor 23)
- GREM1 (gremlin 1, DAN family BMP antagonist)
- KREMEN2 (kringle containing transmembrane protein 2)
- LRP4 (LDL receptor related protein 4)
- MDK (midkine)
- MEF2C (myocyte enhancer factor 2C)
- NOTCH1 (notch receptor 1)
- PTK2B (protein tyrosine kinase 2 beta)
- RBPJ (recombination signal binding protein for immunoglobulin kappa J region)
- SFRP1 (secreted frizzled related protein 1)
- SMAD6 (SMAD family member 6)
- SOST (sclerostin)
- SOX9 (SRY-box transcription factor 9)
- SRGN (serglycin)
- STATH (statherin)
- TMEM53 (transmembrane protein 53)
- TRPM4 (transient receptor potential cation channel subfamily M member 4)

Set: negative regulation of ossification
Any process that stops, prevents, or reduces the frequency, rate or extent of bone formation. (Gene Ontology, GO_0030279)
Link: http://amigo.geneontology.org/amigo/term/GO_0030279
